# ZNF350 (zinc finger protein 350)

Organism: Homo sapiens
Source: ChEA3 tissue library, lymphatic
Content: genes co-expressed with the factor in samples of this tissue

Co-expressed genes (300):
SBNO1, ZNF430, ZNF217, TMEM68, PARD6B, ZNF253, ZNF33B, ZNF726, TUT7, RNF223, IREB2, ZNF652, NPAT, NCMAP, CSPP1, NEK4, ZNF552, HCAR1, SLC30A2, COG5, ZNF615, ZNF100, ASB8, ZBTB24, SRFBP1,
ZNF91, KMT2E, ZNF606, ZNF738, RAB3IP, ZNF85, GPATCH2, USF3, PATJ, ZNF681, ZNF613, PTBP3, PIAS1, SNRNP48, ZNF432, PSEN1, XRN1, UBXN2B, CHD2, SLC60A2, ZNF682, ZNF440, EBLN2, RP5-1000K24.2, ZNF568,
CNOT4, VPS4B, AC074141.3, VTI1A, ZNF826P, SPICE1, CCDC174, ZNF518B, ZNF292, XIAP, NIPAL3, LDHAL6A, MIA2, ZNF66, GPALPP1, PCDHA10, ZNF737, RC3H1, QTMAN, ANKRD12, CTB-167G5.6, GOLGB1, ZBTB6, ZNF527, ZNF33A,
NAA25, NPAP1, ACTR8, CRYBB2P1, ARID4B, SLC5A3, NIPAL1, PAPOLG, ZNF585B, TRIM33, RBM41, ANGPT4, RP11-454F8.2, ZNF148, CEP135, NCOA3, PHC3, PCDHB1, TMEM45B, HSPE1P28, THAP5, THOC2, RFX7, PEX13, UNC13C,
ZNF92, LRRC19, EMSY, TMEM52B, ZNF570, RP5-1198O20.5, NBR2, GPR18, AFG2A, PBRM1, TAMM41, ZMYM5, SECISBP2L, RP11-307A17.2, USP37, GCNT7, MORC3, TRAPPC11, BNIP3P10, ZNF486, GRHL1, THAP6, YAF2, ZNF880, PCDHA9,
PLEKHG6, PARP11, TP53RK, SLTM, ZNF675, RP11-111M22.2, RP11-254B13.4, ELF5, THAP2, BRD10, TAF3, PRELID3B, LARP1B, CTD-2542C24.2, MEIOC, DCLRE1C, ZNF616, ZSCAN22, ZNF280C, NEMF, RNF111, TBK1, CENPC, ZNF451, TMEM156,
ZNF585A, HYKK, ZNF175, EPPIN, SCAPER, AQR, DNAJB7, ZNF708, STPG1, SEC22A, MTRNR2L8, MAML2, AKAP9, FNIP1, MTPAP, BICDL2, MBNL3, SRRM1, LATS1, ZKSCAN3, SLC39A10, TMEM41B, HYAL4, ZNF724, GSTCD,
RP11-526D8.11, TYW5, SDE2, RP11-487I5.4, KCNV1, ZNF121, C2orf81, FRS2, SLC33A1, CTD-2370N5.3, ZNF562, ZSCAN16, ERGIC2, ZNF597, SDAD1, SLC3A1, ZBTB3, GDAP2, KLC3, SETDB2, RP11-449H3.3, BBX, KIF6, ISCA2, OLR1,
ZCCHC7, BNIP3P39, EFCAB5, RP2, NEK1, WDR20, CRLF3, MFAP1, CMC2, ASB7, NIPBL, TRAF6, DPP8, ARID2, SETD2, SIKE1, SUCLG2P4, MRPS17P1, ZNF141, COG2, RPL7L1P2, RIPPLY3, ZNF93, KIF3A, MTRNR2L11,
HELZ, LIN54, SLC11A2, ZNF674, RAB33B, UTP23, ZNF714, ZNF227, AC008072.1, SKP2, RNMT, AP1S3, AFF4, RP11-244H3.4, TMEM170A, PGBD2, BIRC3, TMEM184C, CCDC91, SHOC2, TIMM9P2, SYNRG, RSBN1, TASL, TRMT10B,
RP11-792A8.1, FYTTD1, MKRN5P, VEZF1, SKIL, RP11-568G11.4, IRF2, POLR3B, UTY, UBR1, AP000705.8, RPL31P20, AGBL4, ST7L, ZNF879, PDE6A, ADAM10, LGSN, GS1-124K5.12, PIGF, DDX6, TMPPE, GPR83, MINDY2, SCAF11,
C1GALT1, NUDCD2, RPAP3, CDC42SE2, RAX2, ZNF611, AC000041.8, LEO1, GAPVD1, GALR1, TM2D3, BRAF, ZNF721, ZNF567, ZC3H14, FICD, MTRNR2L13, AGO3, PHF3, SLC5A5, LMBRD2, CTC-421K24.1, WAC, SLC24A2, BNIP3P24
